positive regulation of extracellular matrix assembly (GO:1901203)
Homo sapiens, miEAA, GO Annotations indirect mature

microRNAs (48):
hsa-miR-106a-5p, hsa-miR-122-5p, hsa-miR-130a-3p, hsa-miR-142-5p, hsa-miR-143-3p, hsa-miR-144-3p, hsa-miR-145-3p, hsa-miR-145-5p, hsa-miR-146a-5p, hsa-miR-155-5p, hsa-miR-15a-5p, hsa-miR-15b-5p, hsa-miR-16-5p, hsa-miR-17-5p, hsa-miR-185-5p, hsa-miR-18a-3p, hsa-miR-18a-5p, hsa-miR-193b-3p, hsa-miR-195-5p, hsa-miR-199a-5p, hsa-miR-19b-3p, hsa-miR-200a-3p, hsa-miR-21-5p, hsa-miR-211-5p, hsa-miR-23a-3p,
hsa-miR-23b-5p, hsa-miR-24-3p, hsa-miR-26b-5p, hsa-miR-29b-1-5p, hsa-miR-29b-3p, hsa-miR-323a-3p, hsa-miR-324-3p, hsa-miR-335-5p, hsa-miR-3529-3p, hsa-miR-422a, hsa-miR-424-5p, hsa-miR-4290, hsa-miR-491-5p, hsa-miR-497-5p, hsa-miR-574-3p, hsa-miR-590-5p, hsa-miR-633, hsa-miR-663a, hsa-miR-675-5p, hsa-miR-708-5p, hsa-miR-744-5p, hsa-miR-92b-3p, hsa-miR-93-5p
